ASIATIC ACID
Homo sapiens, Probes & Drugs

Targets (19):
- AKR1B10 (aldo-keto reductase family 1 member B10): biochemical pActivity 5.23
- AKR1B1 (aldo-keto reductase family 1 member B): biochemical pActivity 4.47
- GABRQ (gamma-aminobutyric acid type A receptor subunit theta): biochemical pActivity 5.23
- GABRA3 (gamma-aminobutyric acid type A receptor subunit alpha3): biochemical pActivity 5.23
- GABRA1 (gamma-aminobutyric acid type A receptor subunit alpha1): biochemical pActivity 5.23
- GABRD (gamma-aminobutyric acid type A receptor subunit delta): biochemical pActivity 5.23
- GABRG1 (gamma-aminobutyric acid type A receptor subunit gamma1): biochemical pActivity 5.23
- GABRA5 (gamma-aminobutyric acid type A receptor subunit alpha5): biochemical pActivity 5.23
- GABRG3 (gamma-aminobutyric acid type A receptor subunit gamma3): biochemical pActivity 5.23
- GABRB2 (gamma-aminobutyric acid type A receptor subunit beta2): biochemical pActivity 5.23
- GABRA2 (gamma-aminobutyric acid type A receptor subunit alpha2): biochemical pActivity 5.23
- GABRB3 (gamma-aminobutyric acid type A receptor subunit beta3): biochemical pActivity 5.23
- GABRE (gamma-aminobutyric acid type A receptor subunit epsilon): biochemical pActivity 5.23
- GABRB1 (gamma-aminobutyric acid type A receptor subunit beta1): biochemical pActivity 5.23
- PYGM (glycogen phosphorylase, muscle associated): inhibitor; biochemical pActivity 4.77
- GABRA4 (gamma-aminobutyric acid type A receptor subunit alpha4): biochemical pActivity 5.23
- GABRG2 (gamma-aminobutyric acid type A receptor subunit gamma2): biochemical pActivity 5.23
- GABRP (gamma-aminobutyric acid type A receptor subunit pi): biochemical pActivity 5.23
- GABRA6 (gamma-aminobutyric acid type A receptor subunit alpha6): biochemical pActivity 5.23
